Gene list: De Sanctis-Cacchione syndrome
Species: Homo sapiens
Database: Enrichr library Rare Diseases AutoRIF Gene Lists
Set type: genes associated with a disease
Resource: https://amp.pharm.mssm.edu/geneshot/

Genes (9):
ABR, CGA, ERG, G6PD, KIN, LAT, TAT, TYR, XPC
